# regulation of GTPase activity

Organism: Caenorhabditis elegans
Source: Gene Ontology annotations
Aspect: biological process
Evidence codes: ISS sequence or structural similarity

Any process that modulates the rate of GTP hydrolysis by a GTPase.

Genes annotated directly (1):
- rbg-2 (Rab3 GTPase-activating protein regulatory subunit): involved in, ISS

Further genes annotated to more specific terms (5):
ccm-3, gck-1, R06F6.8, rrc-1, syd-1

Identifier: GO:0043087
Parent terms: is a regulation of hydrolase activity
Child terms with annotated genes: positive regulation of GTPase activity (5)
